# PANC 03.27

Organism: Homo sapiens
Source: Harmonizome dataset Klijn et al., Nat. Biotechnol., 2015 Cell Line Gene Expression Profiles
Set type: cell line
Association: gene-cell line associations by differential expression of gene across cell lines
Measurement: gene expression by RNA-seq

High expression (418):
MACF1, KCTD14, DTX3L, HBEGF, LDLR, LOC100507033, HERC6, TXK, RBMS2, IFIT2, PDE12, CTDSPL, LOC728975, TFIP11, CDC42EP2, RAB8A, USP18, FUT8-AS1, KIAA1671, IFIT3, ITGA2, KCNQ4, PARP14, DDX60, MINDY2,
NANOS1, ARK2N, IFIT1, ARHGEF28, ATF7IP, NIPAL1, TNFSF10, MUC4, SAV1, ZNF546, RIGI, PARP9, RASA1, PDP1, PLSCR1, EHF, MAML2, TSSK2, ARMH4, DSG2, RIOK3, DLG1, FOS, ACTRT3, CAV1,
KPNA1, RNF39, IFI27, MX1, PRICKLE1, F3, HERC5, LINC03040, IFIT5, SAMHD1, CXADR, TRAPPC8, CACUL1, ARHGAP26, PIK3C2A, YWHAH-AS1, ACTG1, TNIK, DNAH12, MRPS22, RASA2, SRRD, ZNF148, CMTM7, DOCK9,
FUT8, PARD6B, ISY1-RAB43, SAP30L-AS1, VIPR1, DYSF, CAV2, CD2AP, RMC1, EGR1, CANX, SENP2, ARMC8, CALM2, PDGFB, PRAG1, DNAJC13, NID2, SLC35E1, SMC4, INSIG2, ETV7, CNOT6, SLC15A3, DLG1-AS1,
TOGARAM2, CLMN, RARRES1, ORMDL2, RAP2B, ADAM10, ITPRID2, SMIM7, LAMP3, EIF2AK2, USP25, TRIM14, PAK2, ASPHD2, SPIN4, CDV3, ARHGEF26, TJP1, C1orf116, SMC5-DT, MAP4K3, TARS1, KLF6, RPL13AP20, PLAC8,
SLC12A7, TBC1D22B, LAMA3, CCNB2, IFIH1, WWC1, MKRN2OS, PLAAT4, SLC38A9, LOC642441, SBNO2, ISY1, ASAP2, TGFBR2, RAB43, SLMAP, ZDHHC13, SPAG1, SLC12A2, ACAD9, LIPA, RYK, TNFRSF21, SERPINB9, GPRC5B,
CCDC120, TLDC2, UBE2L3, LCA5, MAML1, LOC100093631, KLF3, LAMC2, SHROOM3, DIAPH1, PEX26, OAS3, BBX, FLJ23867, KLHL5, TNFAIP2, BCR, LGALS9, CPED1, TGM2, ROR1, PIK3CA, MYD88, GLRX5, SP1,
FAM3C, KRT7, TMF1, PPP2R3A, TMOD3, FOSB, STAG1, MIR4435-2HG, DDIAS, CD274, RAB11FIP1, PLK2, ZC3HAV1, XRN1, SEC14L1, DBR1, LTB, OAS2, FAM32A, RRP36, MYH16, LCOR, DHX36, KIF18A, UBR2,
ARHGAP18, TOPBP1, MAP3K1, BCL10, OSBPL3, RNF8, LOC100287290, AP2B1, C6orf132, EBP, BID, CDC5L, DUSP10, FAM222B, RASGRF1, CLDN1, DNAJB1, AZIN1, FRAS1, ALPK3, LOC646999, PLAT, MIER2, MAL2, TGFA,
CHIC2, SVIL, SPOCK2, LIPH, ANXA3, USF3, SP100, SEMA3A, PARP12, TRIM25, UNC93B1, ERO1A, ISG15, SPECC1L, NRIP1, DHX58, ZSWIM4, HELZ2, FLJ32255, CYP51A1, SKA3, PHLDB2, MIR3614, NFE2L3, TICAM1,
ECT2, TIPARP, SEC22A, RSF1, CFB, SIPA1L1, TMEM217, FBXL3, MET, BST2, TRANK1, EPHB4, NSD1, SULF2, UNC13D, KIF13B, NCK1, B3GALT4, ANXA2, RPN1, ACP7, PODXL, PIK3R4, B4GALT5, HIVEP1,
FLNB-AS1, DIAPH3, TM4SF1, SMURF2, TNS4, NPC1, TAPBP, DDX52, IER2, COXFA4L3, IGF2BP2, PLPP2, NUDT15, RTL10, PSME1, PLXNA1, PLP2, HSH2D, FBXW4P1, SPNS2, BRWD3, LOC338667, ANO1, MTF1, CCDC85C,
CCDC69, MISP, DAAM1, MUC6, MGLL, NSDHL, MECOM, ADGRE5, SLC51A, POLQ, PLAU, MBNL2, TAOK1, PPP4R2, ATXN7, RPL7L1, DNAJB12, MX2, ZMAT2, ATR, JADE2, NCEH1, ATP2C1, CCN1, ATP11B,
ERAP1, OASL, COMMD2, HNRNPUL2, C10orf55, LOC100506257, RBM41, HSP90AA4P, IFI6, HMGCS1, EFNB2, PLEKHG3, MELTF, CDON, LOXL4, BLTP3A, TMEM51-AS1, AJUBA, ESS2, UEVLD, MST1R, PIM1, PCDH1, SENP6, CAST,
FKBP1B, PTPN12, PARP4, HPSE, SLC49A4, EZR, ETV6, LRCH3, CRYBB2P1, MUC20, RNF13, UGCG, FRMD4B, ZDHHC20, GOLGB1, STK24, SYTL3, UBE2L6, FAR1, NYNRIN, LRRC8A, AHNAK, MAPK1, PIK3CB, UBA3,
CTDSP2, WIPF2, TMCC1, F2RL1, LAMB3, LY6E, UST, MANSC1, GRK6, MCM3, CD47, EIF2A, DDA1, CSNK1G1, MAGI1, EEFSEC, CLIP4, TRAM2, CARINH, AFAP1, CARD6, CYP2S1, TMED7, DDX60L, RBBP8,
SIX4, PICALM, CASK, CMTR1, MYEOV, IRF1, MEA1, ANKRD33B, IL23A, PKN1, UMPS, LOC100652999, REPS2, MFAP3, IL1RAP, TRIM8, GCOM1, CMTM6

Low expression (772):
ZNF213-AS1, FANCC, KLHDC4, SCNN1D, TMEM168, INTS6-AS1, LOC100507053, RHBDL1, SLC9A5, LINC01089, DNAH10, LINC00921, HSPA12B, U2AF1L4, CACNB2, CYP2D6, LOC100134091, WASH2P, PILRA, GRIN2C, AFG3L2, NPIPA5, PTCH2, LOC729603, SPATA25,
TSTD3P, KCNQ1OT1, LINC00471, PHKG2, ABCA17P, KLHL17, NOTUM, LOC100272217, DNAAF8, YBEY, NECAB3, LOC644656, SLC66A1, ENO1-AS1, SRSF9, LOC654841, XPNPEP3, GATC, MATCAP1, GHRL, C2orf92, STPG3-AS1, NDUFB10, SRP14-DT, LYG1,
FBXL16, SNAI3, TUFM, ATP8B5P, CENPT, CCDC13, TBC1D24, GPD1, CIAO3, SCARF1, SNX32, DNAAF1, ZNF732, THAP2, BBS4, MC1R, LOC100293704, CIAPIN1, DYNLT2, LOC100505716, RNF215, LOC284009, TMC2, SAMD11, ZNF500,
GRIK5, C19orf73, SNORD18B, NDUFAB1, INO80E, NOC2L, NT5M, CLEC16A, LOC100130548, FLYWCH1, ZNF668, CDH4, DNAJA3, RHOT2, ITGB1BP2, CD99L2, DRC3, MRPS34, PARN, CDIPT, TMEM145, FRG1BP, ARNT, DECR2, LINC01134,
RITA1, SNU13, CCDC78, SNORD119, ZMYM6, TAS2R14, ITGAE, CCDC62, CEP131, NHLH1, NUDT16L1, MIR4690, MIR4722, RAPSN, CEBPA, PAM16, BCOR, MSRB1, PRO0611, TSSK3, DPH6-DT, PAQR6, MYLK3, FAM229A, PLA2G6,
SNORA21, TCF25, PIDD1, THAP8, CATSPERD, NOXO1, DIABLO, CCDC154, RHBDD3, DNHD1, MST1P2, TALDO1, TMEM240, ATP2A1, KCNAB2, CTSK, AKR7A3, MIR186, KCTD13, HDDC2, ISCU, FCSK, SPG7, FHOD1, TELO2,
RBM20, PDE4C, SEPTIN1, RNPS1, FLCN, ZNRD2-DT, ASIC3, TMPRSS6, METTL22, ZNF764, LOC100133039, ACO2, LINC00265, MIR635, LHB, MIR4721, ARRB2, DCST2, ZFPM1, RAC3, NRSN2-AS1, ARID3A, SIRT3, MIIP, UNC119B,
UNKL, PCAT6, LOC81691, SEH1L, HAGHL, LOC100507306, TMEM80, ZNF596, E4F1, JPH3, ERVK13-1, TAB1, FREY1, FLJ42351, MIR641, NPRL3, ZNF18, TXN2, LIAT1, ANAPC5, CDHR2, ELOB, MMP25, ANKRD54, CATSPERZ,
SPATA33, HCST, IRF7, SOX12, CMTM1, PITPNA-AS1, CAMKK1, CFP, A1BG-AS1, GPER1, COL5A3, ZFAND2B, IQCC, SIPA1L2, PAXX, COX6A1, TMC3, DNAJC27-AS1, PRKAB1, TOLLIP-DT, KDM8, SLX4, DEAF1, LRGUK, PEMT,
COX4I1, NPHP4, LOC100507487, LOC100289098, COQ9, RRP8, MAPKAPK5-AS1, ZNF436-AS1, VKORC1, GGN, ANKRD24, RASA4B, MIR877, MYLK2, ZNF154, ZNF26, DACT3, SH2B1, RAB40C, MGRN1, ANKS3, RTCA-AS1, SNAI3-AS1, ATE1OSP, PRPH,
PLXDC1, HCFC1R1, LHX4, BOC, TERF2IP, PCED1A, MARCHF1, PDRG1, SMC1B, MPPE1, SNORD23, MSH5-SAPCD1, RASA4, FBRS, SLC25A11, YJEFN3, MTLN, LOC100508329, TRMU, FLYWCH2, PSD, GNRH1, CD2BP2, HSPA6, RBM19,
TMEM230, PDZK1, MSH5, ZMAT5, FANCA, ZNF692, MIR4691, SCARNA17, HSF4, LOC284600, GALNS, THAP3, PRMT7, CCDC40, TMX4, SNORA5C, DNLZ, CLIP3, CRADD, RBKS, SNORD74, ARL1, ID3, LTBP4, FAHD2A,
PRODH, LINC01004, ACAP3, MTERF2, C20orf96, CCNL2, SNORD52, LOC653712, LINC00339, PEBP1, LYG2, CLTRN, TEPSIN, BRSK2, TAF1C, TMEM88, RNF187, RASA4CP, GLI4, PUS10, LHX4-AS1, SMARCD3, FAAP20, TMCC1-DT, MED9,
TTN, NEURL4, FTO-IT1, HSCB, GP1BA, DDX54, PARD6G, CAMTA1, TEDC2, CEND1, SNHG19, ZNF768, MT-TL2, MAD2L2, SURF6, LOC100652972, UBE2J2, LOH12CR2, SETDB1, ZNF276, DNASE1, ARL16, SEC61A2, PARGP1, GATD1,
FAM87B, EFR3B, VPS16, XTBD1, HADHB, TRIM62, DRC2, LOC100131564, DYNLL1, PHACTR1, NCDN, LOC100506472, B3GAT3, MTFR1L, LOC100507131, SLC2A4, CAMK2D, GLDC, TSSK6, ZMYND10, D2HGDH, RPLP2, POLR2C, LOC100506713, ENO3,
TMEM91, TMEM254-AS1, TMEM175, TNRC6A, NRAV, TSLIG1, LOC692247, DIRAS1, MAPK8IP3, PDCD4-AS1, TARS3, TIMM10B, TNKS2-DT, NHLRC4, PMVK, MAN1B1, MGC72080, SCO2, ALG12, BRICD5, MIR4639, TMEM186, IDH3B, LOC100652925, MPIG6B,
LOC401320, PBLD, SOX15, RGS11, AXDND1, ZNF497, SNORD103A, LOC646471, MEX3B, CDK10, DLEU2L, DOC2A, SLC26A5, UQCC4, ZSWIM7, HSD17B14, CLHC1, ADGRB2, CD160, TRIM72, C8G, SELENOO, CRSP8P, DNAI7, AKR7A2,
TAOK2, SNORD58C, ECH1, CFAP73, GPC2, LOC100129215, ZNF775, LOC100507554, IFITM10, TINCR, KMT5C, VPS33A, RAB35, WRAP73, ZNF688, LRRC47, DYRK2, ZCWPW1, CCDC102B, SUPT7L, MEIOB, SLC35H1, TMEM208, TTC13, ACAD10,
KIRREL3, RPLP0P2, ITGAX, RNF40, NDUFAF8, LDB1, CATSPERH, POP5, LOC100507316, ZNF251, NUMBL, NIM1K, THNSL1, ATP6V1G2-DDX39B, IRX5, ASPRV1, ZNF224, DDX39B, CABP7, RNF34, DEF8, ZNF213, TMEM222, H2BC8, BBS2,
LOC730183, LOC400927, CCER2, PDE6G, RABEP2, SNORD56, DNAL4, UBALD1, STPG1, UBE2N, IL11, UBE3D, RAB11FIP3, SAPCD1, COA6, GGA1, FH, PTPRN, USP45, KICS2, SNHG11, DEPDC4, TSACC, TOB1-AS1, DNAJC12,
SNORD60, CTAGE7P, NADK, COG7, SLC35E3, ADSS1, SEMA6A, ZBTB17, NEIL2, ZNF519, CTU2, EML6, GGA2, SNORA17A, KIF17, CKLF, L3MBTL2, LOC100505564, CNPPD1, SCARNA12, OGFOD2, ZNF876P, BLTP3B, UAP1L1, NUBP2,
ARMC5, PPP4C, CEP76, PRRT1, ASTN2, PUSL1, ARFGAP3, ZNF771, SLC35E2B, METTL9, LAGE3, LOC100128077, TMEM237, GARNL3, LOC644936, RNF146, PEF1, SNHG9, SNHG17, ZNF23, LOC100270804, SELENOW, DPM3, LOC100379224, SAXO6,
KIF28P, PSMB4, SMAD4, TRIM46, C6orf163, SLIT1, BRSK1, PRELID3A, MRPL53, SNRPA1, LSM10, ZNF789, RPS3A, SLC26A6, RPS19BP1, DCDC2B, PSMC4, CCDC57, E2F2, A1BG, CEP43, FBXL15, ZBTB48, FOXRED2, EPOR,
PGGHG, PAGR1, SPHK2, LOC284023, CIAO2B, ARSA, SDCBP2-AS1, ALKBH2, LOC283922, PHRF1, NAA60, MICAL1, ATP6V0C, NOL9, TPSG1, CNFN, NAA25, MT-TS2, SCARNA27, FXR2, ZFAND2A, ZNRF1, LOC100505771, TSLIG3C, ABAT,
SDHB, ELMOD2, ATXN2L, ARHGAP33, TFR2, BRAT1, SLX1A, MTHFSD, FAM234A, SERHL2, ZFP1, DCTN5, SLC26A11, GPR179, MINAR1, TTC41P, TBC1D10C, MRPL28, SNRPB, ZNF267, ARMC2, SNORD57, ACTR6, MEAF6, SLC33A2,
NPR3, BET1L, VPS37D, PSMG2, LOC100506458, SIRAL2, LAT, CAND1, BUD23, TMEM151B, CORO7-PAM16, CCDC92, ERV3-1, CKLF-CMTM1, PMPCA, TXNL4B, POLR3H, ELAC2, PLCG1, SAFB2, AGTRAP, EPCIP-AS1, GFER, SETD1A, PLA2G4B,
CELA2B, METTL26, MIR3934, DENND4B, TSC2, NPC1L1, CCDC106, MIP, ANKRD23, CROCC, LOC100507462, ADAM1A, NDUFA12, EXO1, ZNF814, LOC344967, TNFRSF13C, KCNN1, ZNF875, CENPS, SLC5A4, RALGDS, HMGN3-AS1, CDNF, DXO,
ST13, EIF2B4, FBXO44, PMS2P1, METRN, STUB1, NSMF, YWHAEP1, ALKBH4, NOL3, LMNTD2, CENPS-CORT, MPV17, POLR3E, KLHL12, LOC100506276, ACTR5, DDX17, CCNP, FAM227A, MDC1, AUP1, HTRA2, GRAMD1A, SNRNP70,
TRIM3, LEAP2, CEP192, POLR2A, C12orf76, CEP20, SPIRE2, ZNF436, ST20, SETD1B, CHKB, FTL, C1orf162, AKR7L, SPPL2B, CEMP1, RPA2, SMG1P7, POTEKP, TEX22, PSENEN, DUSP28, SCO1, FBXO2, RAPGEFL1,
MIR3610, MIR761, LOC732360, CLCN6, PPP3CB, AMIGO3, ACYP2, SYNC, DEXI, MAPK7, RUSF1, LOC100130357, MIR1914, MDH2, SLC39A7, LOC100506596, EP400P1, LRRC37A4P, MIR4453, CHD5, LEKR1, TDG, ERMAP, GCN1, ANKMY1,
HMGN3, SZRD1, SLC25A17, CHID1, CRELD2, KIZ, INCA1, LOC652276, HSDL1, ECT2L, SLC13A4, CATSPERQ, ODF2, TBC1D15, GTF3C1, BRF1, RARS2, LOC100507419, SFXN5, LRSAM1, CCT2, SNAPC4
